Organism: Mus musculus
Source: Gene Ontology annotations
Aspect: biological process
Evidence codes: IEA electronic annotation; ISO sequence orthology

Genes annotated directly (1):
- Was (Wiskott-Aldrich syndrome): involved in, IEA; ISO

GO term: regulation of T cell antigen processing and presentation
Any process that modulates the frequency, rate, or extent of T cell antigen processing and presentation.
Identifier: GO:0002625
Synonyms: regulation of T lymphocyte antigen processing and presentation; regulation of T-cell antigen processing and presentation; regulation of T-lymphocyte antigen processing and presentation
Parent terms: is a regulation of antigen processing and presentation; is a regulation of T cell mediated immunity
Regulates: regulates T cell antigen processing and presentation
